# Branchiootic syndrome

Organism: Homo sapiens
Source: DisGeNET, all sources
Class: Disease or Syndrome

Score 0.3 or more (2):
EYA1, SIX1

Score below 0.1, mostly text-mined (4):
GLI3 GOSR2 ANLN BOS2

UMLS: C4273131
